cytoplasmic vesicle membrane
Homo sapiens, Gene Ontology annotations

The lipid bilayer surrounding a cytoplasmic vesicle.

Identifier: GO:0030659
Parent terms: is a vesicle membrane; part of cytoplasmic vesicle
Child terms with annotated genes: inner acrosomal membrane (7); outer acrosomal membrane (4); endosome membrane (628); transport vesicle membrane (255); Golgi-associated vesicle membrane (59); coated vesicle membrane (205); endocytic vesicle membrane (208); secretory granule membrane (326); pigment granule membrane (24); rod photoreceptor disc membrane (11); endosomal intralumenal vesicle membrane (2); STING complex (1)
Aspect: cellular component
Further genes annotated only to more specific terms: 1127
Evidence codes: EXP inferred from experiment; IBA biological aspect of ancestor; IDA direct assay; IEA electronic annotation; IMP mutant phenotype; ISS sequence or structural similarity; TAS traceable author statement

Genes annotated directly (61):
- HTT (huntingtin): located in, IDA PMID:7748555
- KCNQ1 (potassium voltage-gated channel subfamily Q member 1): located in, EXP PMID:18165683; EXP PMID:23529131; IEA
- SLC12A2 (solute carrier family 12 member 2): located in, IDA (part of colon epithelial cell; part of crypt of Lieberkuhn of colon; adjacent to basal plasma membrane; existence overlaps response to acetylcholine; part of colon epithelial cell) PMID:17478539
- SLC30A3 (solute carrier family 30 member 3): located in, IDA PMID:25657003
- VAMP5 (vesicle associated membrane protein 5): located in, ISS (part of myotube); IEA
- SMAGP (small cell adhesion glycoprotein): located in, EXP PMID:15986429; IEA
- AQP5 (aquaporin 5): located in, IDA PMID:26569106; IEA
- ABCA13 (ATP binding cassette subfamily A member 13): located in, EXP PMID:33478937; IEA
- LAMP3 (lysosome associated membrane protein 3): located in, EXP PMID:9768752; IEA
- MCOLN1 (mucolipin TRP cation channel 1): located in, EXP PMID:12459486; IEA
- PDE6D (phosphodiesterase 6D): located in, EXP PMID:9712853; IEA
- RNF144A (ring finger protein 144A): located in, EXP PMID:37955227; IEA
- ZNRF2 (zinc and ring finger 2): located in, IDA PMID:22797923
- WHAMM (WASP homolog associated with actin, golgi membranes and microtubules): located in, EXP PMID:18614018; IEA
- ENTPD7 (ectonucleoside triphosphate diphosphohydrolase 7): located in, IDA PMID:11278936; IEA
- MARCHF8 (membrane associated ring-CH-type finger 8): located in, EXP PMID:19117940; IEA
- ANKRD27 (ankyrin repeat domain 27): located in, EXP PMID:23104059; IEA
- B4GALNT2 (beta-1,4-N-acetyl-galactosaminyltransferase 2 (SID blood group)): located in, EXP PMID:30067891; IEA
- AP1G2 (adaptor related protein complex 1 subunit gamma 2): located in, EXP PMID:9733768; IEA
- ABCA3 (ATP binding cassette subfamily A member 3): located in, IDA PMID:16959783; IDA PMID:17574245; IDA PMID:20863830; EXP PMID:22673903; 3 more
- GPER1 (G protein-coupled estrogen receptor 1): located in, IDA PMID:21540189; IEA
- TRIM72 (tripartite motif containing 72): located in, TAS; ISS; IEA
- SH3BP5 (SH3 domain binding protein 5): located in, IDA PMID:30217979; IEA
- SNX9 (sorting nexin 9): located in, IDA PMID:17948057; IEA
- ABCC11 (ATP binding cassette subfamily C member 11): located in, EXP PMID:25896536; IEA
- SLC31A2 (solute carrier family 31 member 2): located in, EXP PMID:17944601; IEA
- ECE2 (endothelin converting enzyme 2): located in, IDA PMID:11718899
- PKD2 (polycystin 2, transient receptor potential cation channel): located in, EXP PMID:10770959; IEA
- DYSF (dysferlin): located in, TAS; ISS; IEA
- NCSTN (nicastrin): located in, EXP PMID:10993067; IEA
- AQP2 (aquaporin 2): located in, EXP PMID:15509592; IEA
- RAB21 (RAB21, member RAS oncogene family): located in, EXP PMID:10887961; IEA
- BACE1 (beta-secretase 1): located in, EXP PMID:11466313; EXP PMID:15886016; IEA
- SLC30A1 (solute carrier family 30 member 1): located in, IDA PMID:25657003; IDA PMID:32441444; IEA
- DSE (dermatan sulfate epimerase): located in, EXP PMID:10679095; IEA
- NDE1 (nudE neurodevelopment protein 1): located in, EXP PMID:34793709; IEA
- IYD (iodotyrosine deiodinase): located in, IDA PMID:15289438; IEA
- MYOF (myoferlin): located in, EXP PMID:11959863; IEA
- ZDHHC20 (zDHHC palmitoyltransferase 20): is active in, ISS (part of skeletal muscle satellite cell); IEA
- RAB13 (RAB13, member RAS oncogene family): located in, EXP PMID:15528189; EXP PMID:8294494; IEA
- SLC39A13 (solute carrier family 39 member 13): located in, IMP PMID:23213233; IEA
- RAB9A (RAB9A, member RAS oncogene family): located in, EXP PMID:34793709; IEA
- VOPP1 (VOPP1 WW domain binding protein): located in, IDA PMID:20571887; IEA
- C2CD5 (C2 calcium dependent domain containing 5): located in, IDA PMID:21907143; IEA
- SORCS2 (sortilin related VPS10 domain containing receptor 2): located in, EXP PMID:24908487; IEA
- SGSM1 (small G protein signaling modulator 1): located in, IDA PMID:22637480; ISS; IEA
- SNX18 (sorting nexin 18): located in, EXP PMID:18411244; IEA
- RAB39B (RAB39B, member RAS oncogene family): located in, EXP PMID:26399558; IEA
- ZDHHC17 (zDHHC palmitoyltransferase 17): located in, EXP PMID:18794299; IEA
- TMEM67 (transmembrane protein 67): located in, IDA PMID:19815549
- SLC30A2 (solute carrier family 30 member 2): located in, IDA PMID:25657003
- SLC75A1 (solute carrier family 75 member 1): located in, IDA PMID:18638446
- GABARAPL1 (GABA type A receptor associated protein like 1): located in, EXP PMID:20404487; IEA
- MPEG1 (macrophage expressed 1): located in, EXP PMID:28705375; EXP PMID:31537793; IEA
- GPRC5A (G protein-coupled receptor class C group 5 member A): located in, EXP PMID:9857033; IEA
- RAB11A (RAB11A, member RAS oncogene family): located in, EXP PMID:26032412; EXP PMID:30217979; TAS; IEA
- AQP11 (aquaporin 11): located in, EXP PMID:28042826; IEA
- SNX17 (sorting nexin 17): located in, EXP PMID:11237770; EXP PMID:16712798; IEA
- APPBP2 (amyloid beta precursor protein binding protein 2): located in, IDA PMID:9843960
- CLIP1 (CAP-Gly domain containing linker protein 1): located in, EXP PMID:12433698; IEA
- GBP1 (guanylate binding protein 1): located in, EXP PMID:29144452; EXP PMID:29233899; EXP PMID:31268602; IEA

Genes annotated directly: located in, ISS; IEA (40):
TMEM184A, MREG, GBP7, ZDHHC13, GABRG2, SYNGR2, DISP3, GABRB2, TRPM7, GBP5, SLC26A6, GABRB3, SLC32A1, FLRT1, SCNN1B, NSG2, ANXA1, TRPM2, CYB561D2, GRIN2A, MALRD1, FER1L5, ZPLD1, SNX22, KCNJ4,
NSG1, SLC2A8, PACSIN2, GDE1, LAMP5, FZD6, TBC1D24, NMNAT2, SNX21, GABRA1, FMN2, GBP2, GABRA2, ABCG4, SLC2A4

Genes annotated directly: located in, IEA (70):
- SLC11A2 (solute carrier family 11 member 2)
- AGTRAP (angiotensin II receptor associated protein)
- RAB14 (RAB14, member RAS oncogene family)
- TNK2 (tyrosine kinase non receptor 2)
- DTNBP1 (dystrobrevin binding protein 1)
- VAMP8 (vesicle associated membrane protein 8)
- RAP2C (RAP2C, member of RAS oncogene family)
- CAMKV (CaM kinase like vesicle associated)
- TOR1A (torsin family 1 member A)
- ULK2 (unc-51 like autophagy activating kinase 2)
- SYPL1 (synaptophysin like 1)
- GPR18 (G protein-coupled receptor 18)
- LRIG3 (leucine rich repeats and immunoglobulin like domains 3)
- CHMP4A (charged multivesicular body protein 4A)
- APPL2 (adaptor protein, phosphotyrosine interacting with PH domain and leucine zipper 2)
- KIFC3 (kinesin family member C3)
- SNX19 (sorting nexin 19)
- CLIC4 (CLIC family member 4)
- IL15RA (interleukin 15 receptor subunit alpha)
- RAB4B (RAB4B, member RAS oncogene family)
- DENND4C (DENN domain containing 4C)
- AP3M2 (adaptor related protein complex 3 subunit mu 2)
- TAOK2 (TAO kinase 2)
- SNCA (synuclein alpha)
- CLTC (clathrin heavy chain)
- BAIAP2L2 (BAR/IMD domain containing adaptor protein 2 like 2)
- AP3M1 (adaptor related protein complex 3 subunit mu 1)
- VAMP1 (vesicle associated membrane protein 1)
- RAP2A (RAP2A, member of RAS oncogene family)
- RAP2B (RAP2B, member of RAS oncogene family)
- PACSIN1 (protein kinase C and casein kinase substrate in neurons 1)
- IFNGR2 (interferon gamma receptor 2)
- TMEM163 (transmembrane protein 163)
- SCAMP1 (secretory carrier membrane protein 1)
- GPRC5C (G protein-coupled receptor class C group 5 member C)
- STXBP5 (syntaxin binding protein 5)
- CLTCL1 (clathrin heavy chain like 1)
- AQP7 (aquaporin 7)
- SNX5 (sorting nexin 5)
- SLC11A1 (solute carrier family 11 member 1)
- CADPS2 (calcium dependent secretion activator 2)
- MARCHF3 (membrane associated ring-CH-type finger 3)
- VAMP4 (vesicle associated membrane protein 4)
- MARCHF11 (membrane associated ring-CH-type finger 11)
- AP3S1 (adaptor related protein complex 3 subunit sigma 1)
- SNX24 (sorting nexin 24)
- NPC1L1 (NPC1 like intracellular cholesterol transporter 1)
- SNX15 (sorting nexin 15)
- TMED2 (transmembrane p24 trafficking protein 2)
- YKT6 (YKT6 vesicular SNARE protein)
- SH3KBP1 (SH3 domain containing kinase binding protein 1)
- LNPEP (leucyl and cystinyl aminopeptidase)
- ATP6AP1L (ATPase H+ transporting accessory protein 1 like (pseudogene))
- SYT11 (synaptotagmin 11)
- MARCHF1 (membrane associated ring-CH-type finger 1)
- ATP8A1 (ATPase phospholipid transporting 8A1)
- SORT1 (sortilin 1)
- SAYSD1 (SAYSVFN motif domain containing 1)
- WLS (Wnt ligand secretion mediator)
- GPRC5B (G protein-coupled receptor class C group 5 member B)
- ARHGAP21 (Rho GTPase activating protein 21)
- CLTB (clathrin light chain B)
- TYRP1 (tyrosinase related protein 1)
- CD68 (CD68 molecule)
- PIGR (polymeric immunoglobulin receptor)
- SNX33 (sorting nexin 33)
- AP3S2 (adaptor related protein complex 3 subunit sigma 2)
- CLTA (clathrin light chain A)
- ATP6AP1 (ATPase H+ transporting accessory protein 1)
- CALY (calcyon neuron specific vesicular protein)

Genes annotated directly: located in, TAS; IEA (6):
- AP1S2 (adaptor related protein complex 1 subunit sigma 2)
- AP1S3 (adaptor related protein complex 1 subunit sigma 3)
- RAB10 (RAB10, member RAS oncogene family)
- RAB4A (RAB4A, member RAS oncogene family)
- AP1S1 (adaptor related protein complex 1 subunit sigma 1)
- AP1G1 (adaptor related protein complex 1 subunit gamma 1)

Genes annotated directly: located in, TAS (8):
AP1B1 AP1M1 AP1M2 ARRB1 MYO5B RAB11FIP2 RALA STING1

Genes annotated directly: is active in, IBA | located in, ISS; IEA (4):
AQP6, SPIRE1, SPIRE2, TRARG1

Complexes and other annotated entities (2):
- ZNT1-ZNT3 proton-coupled zinc antiporter complex: located in, IDA PMID:25657003
- ZNT2-ZNT3 proton-coupled zinc antiporter complex: located in, IDA PMID:25657003
